GO term: cellular bud neck septin ring organization
Species: Candida tropicalis MYA-3404
Database: Gene Ontology annotations
Description: Control of the formation, spatial distribution, and breakdown of a septin ring located at the bud neck.
Identifier: GO:0032186
Synonyms: cellular bud neck septin ring organisation
Parent terms: is a septin ring organization; is a mitotic cell cycle process; part of mitotic cytokinesis; part of cytokinesis, division site positioning
Aspect: biological process
Evidence codes: IEA electronic annotation

Genes annotated directly (2):
- PPH21 (phosphoprotein phosphatase 2A catalytic subunit): acts upstream of or within, IEA
- TPD3 (protein phosphatase 2A structural subunit): acts upstream of or within, IEA
